Organism: Homo sapiens
Source: miEAA, miRWalk GO mature

microRNAs (57):
- hsa-let-7b-5p
- hsa-let-7c-5p
- hsa-miR-100-5p
- hsa-miR-101-3p
- hsa-miR-107
- hsa-miR-125a-5p
- hsa-miR-126-3p
- hsa-miR-1260b
- hsa-miR-1301-3p
- hsa-miR-140-5p
- hsa-miR-146a-5p
- hsa-miR-148a-3p
- hsa-miR-148b-3p
- hsa-miR-149-5p
- hsa-miR-150-5p
- hsa-miR-152-3p
- hsa-miR-155-5p
- hsa-miR-15a-5p
- hsa-miR-16-5p
- hsa-miR-181a-5p
- hsa-miR-185-5p
- hsa-miR-186-5p
- hsa-miR-192-5p
- hsa-miR-193b-3p
- hsa-miR-196b-5p
- hsa-miR-198
- hsa-miR-19b-3p
- hsa-miR-20a-5p
- hsa-miR-21-5p
- hsa-miR-212-3p
- hsa-miR-215-5p
- hsa-miR-221-3p
- hsa-miR-24-3p
- hsa-miR-26a-5p
- hsa-miR-26b-5p
- hsa-miR-29a-3p
- hsa-miR-29b-3p
- hsa-miR-29c-3p
- hsa-miR-301b-3p
- hsa-miR-30b-5p
- hsa-miR-32-5p
- hsa-miR-335-5p
- hsa-miR-339-5p
- hsa-miR-342-3p
- hsa-miR-34a-5p
- hsa-miR-34b-5p
- hsa-miR-34c-5p
- hsa-miR-369-5p
- hsa-miR-375-3p
- hsa-miR-423-3p
- hsa-miR-424-5p
- hsa-miR-484
- hsa-miR-671-5p
- hsa-miR-877-3p
- hsa-miR-92a-3p
- hsa-miR-93-5p
- hsa-miR-99b-3p

microRNA set: GO0051571 positive regulation of histone h3 k4 methylation
